COPI-coated vesicle membrane
Homo sapiens, Harmonizome dataset GO Cellular Component Annotations 2023

The lipid bilayer surrounding a COPI-coated vesicle. (Gene Ontology, GO_0030663)

Link: http://amigo.geneontology.org/amigo/term/GO:0030663
Set type: cellular component
Association: gene-cellular component associations from curated gene annotations
Measurement: association by literature curation

Genes (17):
ARCN1 CCL13 COPA COPB1 COPB2 COPE COPG1 COPG2 COPZ1 COPZ2 DIPK2A KDELR1 KDELR2 KDELR3 TMED3 TMED7 VMA12
